Gene set: SPIB
Species: Homo sapiens
Database: Harmonizome dataset Pathway Commons Protein-Protein Interactions
Description: Spi-B transcription factor (Spi-1/PU.1 related). The protein encoded by this gene is a transcriptional activator that binds to the PU-box (5'-GAGGAA-3') and acts as a lymphoid-specific enhancer. Four transcript variants encoding different isoforms have been found for this gene. [provided by RefSeq, Sep 2011] (NCBI Entrez Gene Database, 6689)
Link: http://www.ncbi.nlm.nih.gov/gene/6689
Set type: interacting protein
Association: protein-protein associations from low-throughput or high-throughput protein-protein interaction data
Measurement: association by data aggregation

Genes (25):
- CEBPB (CCAAT enhancer binding protein beta)
- CREBBP (CREB binding lysine acetyltransferase)
- CSNK2A1 (casein kinase 2 alpha 1)
- CSNK2A2 (casein kinase 2 alpha 2)
- E2F1 (E2F transcription factor 1)
- E2F2 (E2F transcription factor 2)
- E2F3 (E2F transcription factor 3)
- E2F4 (E2F transcription factor 4)
- GATA1 (GATA binding protein 1)
- IRF4 (interferon regulatory factor 4)
- JUN (Jun proto-oncogene, AP-1 transcription factor subunit)
- MAPK1 (mitogen-activated protein kinase 1)
- MAPK15 (mitogen-activated protein kinase 15)
- MAPK3 (mitogen-activated protein kinase 3)
- MAPK6 (mitogen-activated protein kinase 6)
- MAPK7 (mitogen-activated protein kinase 7)
- MAPK8 (mitogen-activated protein kinase 8)
- MAX (MYC associated transcriptional regulator X)
- MYC (MYC proto-oncogene, bHLH transcription factor)
- RB1 (RB transcriptional corepressor 1)
- SPI1 (Spi-1 proto-oncogene)
- SSB (small RNA binding exonuclease protection factor La)
- TAF1 (TATA-box binding protein associated factor 1)
- TBP (TATA-box binding protein)
- TMEM37 (transmembrane protein 37)
